GO0019789 sumo ligase activity
Mus musculus, miEAA, miRWalk GO mature

microRNAs (5):
- mmu-miR-155-5p
- mmu-miR-149-5p
- mmu-miR-21a-5p
- mmu-miR-301a-3p
- mmu-miR-301b-3p
